# clathrin-cargo adaptor activity

Organism: Schizosaccharomyces pombe
Source: Gene Ontology annotations
Aspect: molecular function
Evidence codes: EXP inferred from experiment; IBA biological aspect of ancestor; IC inferred by curator; IEA electronic annotation

Bringing together a cargo protein with clathrin, responsible for the formation of endocytic vesicles.

Genes annotated directly (3):
- apl3 (AP-2 adaptor complex subunit Alp3): enables, EXP PMID:26749213; IEA; IBA
- aps2 (AP-2 adaptor complex subunit Aps2): contributes to, IC | enables, IEA
- vas2 (AP-1 complex subunit sigma): contributes to, IC | enables, IEA

Genes annotated directly: contributes to, IC (5):
- apl6 (AP-3 adaptor complex subunit Apl6)
- apl1 (AP-2 adaptor complex subunit Apl1)
- apl5 (AP-3 adaptor complex subunit Apl5)
- aps3 (AP-3 adaptor complex subunit Aps3)
- apl2 (AP-1 adaptor complex beta subunit Apl2)

Genes annotated directly: contributes to, IC | enables, IBA (4):
- apl4 (AP-1 complex subunit gamma)
- apm3 (AP-3 adaptor complex subunit Apm3)
- apm1 (AP-1 complex subunit mu)
- apm4 (AP-2 adaptor complex subunit Apm4)

Identifier: GO:0035615
Synonyms: clathrin adaptor activity; clathrin-associated adaptor activity
Parent terms: is a cargo adaptor activity
